# GOBP_NEGATIVE_REGULATION_OF_TYPE_2_IMMUNE_RESPONSE

Organism: Homo sapiens
Source: MSigDB 2026.2.Hs, GO biological process

negative regulation of type 2 immune response

Members (11):
ANXA1, ARG1, ARG2, ASCL2, CCR2, IFNA2, IFNB1, IFNL1, IL27RA, SOCS5, TBX21

Exact source: GO:0002829
